# CSTF1

Organism: Homo sapiens
Source: Harmonizome dataset NURSA Protein-Protein Interactions
Set type: interacting protein
Association: protein-protein associations by co-occurrence of proteins in complexes recovered using IP-MS
Measurement: protein complex by immuno-precipitation followed by mass spectrometry

cleavage stimulation factor, 3' pre-RNA, subunit 1, 50kDa. This gene encodes one of three subunits which combine to form cleavage stimulation factor (CSTF). CSTF is involved in the polyadenylation and 3'end cleavage of pre-mRNAs. Similar to mammalian G protein beta subunits, this protein contains transducin-like repeats. Several transcript variants with different 5' UTR, but encoding the same protein, have been found for this gene. [provided by RefSeq, Jul 2008] (NCBI Entrez Gene Database, 1477)

Genes (3):
CSTF3 CSTF2 CSTF2T

Link: http://www.ncbi.nlm.nih.gov/gene/1477
